Organism: Xenopus laevis
Source: Gene Ontology annotations
Aspect: molecular function
Evidence codes: IEA electronic annotation

Genes annotated directly (2):
- gmps.L: enables, IEA
- gmps.S: enables, IEA

GO term: GMP synthase activity
Catalysis of the reaction: ATP + XMP + NH4+ = AMP + diphosphate + GMP + 2H+.
Identifier: GO:0003921
Parent terms: is a ligase activity, forming carbon-nitrogen bonds; part of GMP synthase (glutamine-hydrolyzing) activity
